Organism: Homo sapiens
Source: Probes & Drugs

Targets (7):
- CYP2C9 (cytochrome P450 family 2 subfamily C member 9): biochemical pActivity 6.37
- SCN1A (sodium voltage-gated channel alpha subunit 1): biochemical pActivity 4.77; cellular pActivity 4.77
- SCN3A (sodium voltage-gated channel alpha subunit 3): biochemical pActivity 5.16; cellular pActivity 5.16
- SCN4A (sodium voltage-gated channel alpha subunit 4): biochemical pActivity 4.92; cellular pActivity 4.92
- SCN5A (sodium voltage-gated channel alpha subunit 5): biochemical pActivity 4.92; cellular pActivity 4.92
- SCN8A (sodium voltage-gated channel alpha subunit 8): biochemical pActivity 4.8; cellular pActivity 4.8
- SCN9A (sodium voltage-gated channel alpha subunit 9): biochemical pActivity 7.44; cellular pActivity 7.44

Compound: PD191820
